Longitudinal smooth muscle cell, prostate female
Homo sapiens, Human Reference Atlas ASCT+B tables

Located in: stromal cell of female urethra
Organ: prostate female
References: DOI: 10.1002/path.5751

Gene markers (3):
- ACTA2 (actin alpha 2, smooth muscle)
- PTGS1 (prostaglandin-endoperoxide synthase 1)
- RBFOX3 (RNA binding fox-1 homolog 3)
